Multiple pulmonary infections
Homo sapiens, Enrichr library DisGeNET

Set type: genes associated with a disease
Resource: https://www.disgenet.org

Genes (38):
ALMS1 CYBB COL11A2 LEP PLG CD79B DRC4 GNPTAB NBN NFKB2 CFAP410 USB1 POLA1 ICOS TNFRSF11A IGLL1 BLNK PLOD1 DDR2 ODAD1 PEPD ADA TNFRSF13C RNU4ATAC FMO3
CFTR IGHM COL2A1 NCF2 BTK ORC6 CYBA CR2 CD19 NCF1 EGFR TNFRSF13B KCNJ6
